# TG(22:1(13Z)/20:3(5Z,8Z,11Z)/22:5(4Z,7Z,10Z,13Z,16Z))

Organism: Homo sapiens
Source: Harmonizome dataset HMDB Metabolites of Enzymes
Set type: metabolite
Association: protein-metabolite associations by manual literature curation
Measurement: association by literature curation

Genes (34):
- APOA1 (apolipoprotein A1)
- APOA4 (apolipoprotein A4)
- APOA5 (apolipoprotein A5)
- APOB (apolipoprotein B)
- APOC3 (apolipoprotein C3)
- APOE (apolipoprotein E)
- CD36 (CD36 molecule (CD36 blood group))
- CEL (carboxyl ester lipase)
- CES1 (carboxylesterase 1)
- CETP (cholesteryl ester transfer protein)
- CPT1A (carnitine palmitoyltransferase 1A)
- CPT1B (carnitine palmitoyltransferase 1B)
- CPT2 (carnitine palmitoyltransferase 2)
- DGAT1 (diacylglycerol O-acyltransferase 1)
- DGAT2 (diacylglycerol O-acyltransferase 2)
- LIPA (lipase A, lysosomal acid type)
- LIPC (lipase C, hepatic type)
- LIPE (lipase E, hormone sensitive type)
- LIPF (lipase F, gastric type)
- LIPG (lipase G, endothelial type)
- LPL (lipoprotein lipase)
- MGLL (monoglyceride lipase)
- MOGAT1 (monoacylglycerol O-acyltransferase 1)
- MOGAT2 (monoacylglycerol O-acyltransferase 2)
- MOGAT3 (monoacylglycerol O-acyltransferase 3)
- MTTP (microsomal triglyceride transfer protein)
- P4HB (prolyl 4-hydroxylase subunit beta)
- PLB1 (phospholipase B1)
- PNLIP (pancreatic lipase)
- PNLIPRP1 (pancreatic lipase related protein 1)
- PNLIPRP2 (pancreatic lipase related protein 2 (gene/pseudogene))
- PNPLA3 (patatin like domain 3, 1-acylglycerol-3-phosphate O-acyltransferase)
- PNPLA4 (patatin like domain 4, phospholipase and triacylglycerol lipase)
- SLC27A1 (solute carrier family 27 member 1)

Link: http://www.hmdb.ca/metabolites/HMDB51621
